Gene set: PMC6120868-41598 2018 30702 MOESM3 ESM.xlsx-FGF2-ADNP ADNP
Species: Homo sapiens
Database: Enrichr library Rummagene transcription factors
Study: PMC6120868
Set type: gene sets mined from supplementary tables of open-access papers
Resource: https://rummagene.com/

Genes (554):
TUT4, STAT3, FOSL2, CIZ1, ETV3, KDM5B, ETS2, SMARCA1, POGZ, TFB2M, ZNF503, ZNF827, KMT2E, MEF2A, ESRRA, HOXB4, ZFP36L1, SOX17, DNMT1, CARHSP1, ZNF580, PKNOX1, ARID5B, ATF3, ATF1,
FOXK2, CENPT, NCOA5, NR1H2, ZNF561, ZNF622, CBFB, ZNF562, NCOA7, MIER1, RCOR3, FOXN3, CREB5, ZNF143, FUBP3, FOSL1, ZNF205, CHAMP1, ZBTB40, FUBP1, AFF4, PHTF2, NFKB1, CEBPG, MAFG,
FOXP1, ZBED5, TCF3, MNT, TUT7, TEAD4, ZNF646, ZNF219, KDM2A, SMARCC1, BCLAF1, E2F3, MAFK, MBD1, YBX1, THAP11, ZC3H15, DDIT3, GLIS3, SNAI1, SMARCAL1, MLLT1, NFIB, SMAD5, ZBTB35,
CREB1, PRDM1, FLI1, ZNF718, MBD4, PPARD, AEBP2, NFATC3, KAT6A, SMARCE1, RCOR1, ZNF787, NOC4L, TFDP1, SIM2, HOMEZ, TSHZ3, FOXO3, MAZ, NFKB2, GZF1, ZNF414, ASH2L, ZNF708, ZNF672,
ZNF593, CREB3, XBP1, CREM, GABPB1, RELA, NR2C2, ZNF106, ZNF800, KAT6B, ATOH8, BHLHE40, DNAJC2, ZNF511, TP53, TSC22D1, ZNF486, ZNF3, PBX2, SMAD4, CEBPD, ZFP64, MGA, NCOR1, NFIC,
PURA, TBX3, ZNF117, SMARCA5, MXD1, ETV5, ZNF410, SSRP1, NCOR2, ZNF90, TGIF1, ID2, HMGA1, ATF5, TBPL1, GATAD2A, TAF1L, NFIX, NR2F6, AHCTF1, YEATS4, ZNF579, MBD3, MSC, GON4L,
ZNF280D, DNAJC1, FOXD1, ZNF609, ZNF585A, SP110, ENO1, VEZF1, ZNF317, CTCF, FOXO1, PYHIN1, MATR3, CUX1, RXRA, IRF1, SOX4, SMAD3, RBPJ, BORCS8-MEF2B, ZNF629, BOLA1, ZC3H12A, TCFL5, ZNF771,
NFATC4, TAF1, FOXG1, FOSB, NFKBIZ, MLLT11, THRA, ZEB1, PHF20, ZC3H14, SIX5, HOXA4, KHSRP, FOXF1, TWIST1, THAP1, TFB1M, SMARCAD1, ZHX3, PARP1, TFAM, ZNF592, GABPA, ELF4, SMARCD3,
CEBPZ, L3MBTL2, ZNF770, CREBL2, JUNB, IRF2, PHB2, NR2F2, PAWR, JAZF1, ZMAT5, IRF9, BHLHE41, CAMTA1, LRRFIP1, BCL6, NR1D2, ELK4, MXI1, ZFP36L2, SREBF1, AFF1, ZNF428, BBX, NFYB,
THAP4, TCF21, GTF3A, TAX1BP1, FOXP4, ZNF274, PLAGL2, ZKSCAN8, NFIL3, NFX1, ZC3H7A, NFE2L2, ATF6B, KLF3, PSPC1, KDM5A, ARID5A, ZC3H13, NFKBIB, MAX, TEAD2, ERF, DRAP1, ZKSCAN1, NFYC,
MTA3, ID1, KLF5, JUN, ZBTB25, KLF7, TCF25, KLF10, ZNF595, USF1, ZNF791, TBP, ZNF716, PCBP4, YY1AP1, MNDA, MBD5, ZNF266, LRRFIP2, ZNF436, TCF12, AHRR, RXRB, TFE3, ZNF679,
ZNF722, ZBTB7A, STAT6, ATRX, RFX5, SPACDR, ARID1B, DR1, ZC3H7B, TEAD1, KLF6, MEIS1, ZNF207, CREB3L1, ZNF263, ZBTB33, THAP7, TSC22D3, ZNF639, ZNF326, ZNF507, ZNF136, CREBZF, STAT2, TET2,
ZC3H18, ZNF655, CNOT4, PCBP2, RERE, NCOA3, RFX8, NR2C1, L3MBTL3, GATA4, ZNF670, SOX12, BMAL2, DMTF1, NFAT5, ELF2, KAT8, TFDP3, SMARCD2, RBM22, ZBTB1, BPTF, RELB, ETV4, TAX1BP3,
ZNF735, HOXB2, ARNT, PREB, SMAD1, PAXBP1, ZBTB4, ZNF506, CSRNP2, MEF2B, ZBTB11, SMARCD1, AHR, WIZ, PATZ1, GATAD2B, KMT2A, ZNF235, MAF1, SFPQ, NFKBIA, ZNF22, HMGXB3, TERF2, YY1,
ZNF358, HMGXB4, E4F1, MEF2D, ZEB2, SKIL, GLIS2, ZNF267, AEBP1, SMAD2, ZNF394, MTA2, USF2, UBP1, MEIS2, ZNF32, HIC1, SP140L, ZNF426, ZNF697, RUNX2, PRRX1, ETV1, PBRM1, NFKBIE,
SP140, NR1H3, ARID4B, MTA1, NFE2L3, PRDM8, ZBTB17, PLEK, ZNF740, RUNX1, NONO, RARA, ZNF451, DMAP1, REST, TOX4, ZNF703, ANKZF1, ZNF732, KRABD5, EGR1, ZNFX1, GATAD1, ZNF146, ZNF24,
YEATS2, TERF1, MYSM1, SATB2, HOXB7, TRPS1, NPAS2, ZNF668, SLC30A9, DDB2, ZNF362, HLTF, KLF9, BCL11A, KAT7, SRF, RREB1, HOXB6, SMARCB1, JARID2, ZNF282, ZNF124, DPF2, ZMAT2, MBD2,
CDC5L, STAT1, SOX9, ELK3, HMG20B, ELK1, ZFHX4, TSC22D2, JUND, BCL3, EHF, SP100, ZNF574, CXXC1, UBTF, ZNF518B, BACH1, ZNF644, ELF1, PHF5A, MLX, MYNN, ZBTB20, NR3C1, ZNF664,
JDP2, HOXA5, HHEX, TFDP2, FOXK1, HES1, IRF3, TCF7L2, SP1, HLX, E2F7, TWIST2, ZZZ3, ZNF524, ETS1, CREB3L2, MYRF, SREBF2, TEAD3, RARG, HMGA2, CEBPB, ZBTB6, GTF2I, ZNF346,
KCMF1, HSF2, MAFF, ZNF277, PHB1, ZNF281, ZNF444, ATF2, MEF2C, HBP1, SNAI2, OSR1, ZC3H4, ZNF728, KLF13, KLF2, ZNF706, ZNF585B, NFKBIL1, ZNF490, ZNF512, ATF4, MXD4, ID3, ATF6,
MBD6, FOXJ3, THAP2, DPF3, DNAJC21, ETV6, ZNF726, KLF16, NOC3L, ZBTB38, ARID1A, LYAR, TBX19, HIF1A, ZKSCAN5, ZMAT3, NFYA, ZNF268, NFE2L1, ZNF880, RFXANK, DEAF1, HMG20A, BRCA1, NCOA4,
MIDEAS, PCBP1, BOLA3, PLAGL1, ZGPAT, SP3, PBX1, EPAS1, ZNF142, MECP2, FOS, CSRNP1, HSF1, TOX2, SMARCC2, PRDM2, CREBBP, ZNF384, ZNF484, KDM5C, UNKL, TCF4, DNAAF9, SMARCA4, POU2F2,
PHTF1, YBX3, SMARCA2, UNK
